# cell-cell signaling (GO:0007267)

Organism: Drosophila melanogaster
Source: FlyEnrichr library GO Biological Process GeneRIF Predicted zscore
Set type: genes predicted for the term from their co-expression with genes already linked to it

Genes (19):
disp, esg, fra, l(2)gl, Mi-2, N, Pak, Pak3, pod1, ptc, pzg, robo2, Rok, shg, Src42A, Tollo, Traf4, Wnt5, zip
